# diaphragm mesothelium

Organism: Mus musculus
Source: Alliance of Genome Resources curated wild-type expression
Aspect: anatomical structure

Genes expressed here (3):
- Bgn (biglycan): (TS21, RNA in situ) PMID:12799472
- Fap (fibroblast activation protein): (TS23, RNA in situ) PMID:21267068
- Sned1 (sushi, nidogen and EGF-like domains 1): (TS22, RNA in situ) PMID:15162516

Identifier: EMAPA:18429
Parent terms: is a mesothelium; part of diaphragm
